# cholestasis, intrahepatic, of pregnancy, 1

Organism: Homo sapiens
Source: GenCC gene-disease validity submissions

Genes (1):
- ATP8B1 (ATPase phospholipid transporting 8B1): limited (unknown, Labcorp Genetics (formerly Invitae)) PMID:15657619 PMID:15888793; strong (autosomal dominant, PanelApp Australia) PMID:9500542 PMID:15239083

Identifier: MONDO:0007829
